# shikimate metabolic process

Organism: Aspergillus nidulans FGSC A4
Source: Gene Ontology annotations
Aspect: biological process
Evidence codes: IBA biological aspect of ancestor

The chemical reactions and pathways involving shikimate, (3R,4S,5R)--3,4,5-trihydroxycyclohex-1-ene-1-carboxylate, the anion of shikimic acid. It is an important intermediate in the biosynthesis of aromatic amino acids.

Genes annotated directly (1):
- qutB: involved in, IBA

Identifier: GO:0019632
Synonyms: shikimate metabolism
Parent terms: is a monocarboxylic acid metabolic process
